Organism: Homo sapiens
Source: MSigDB 2026.2.Hs, Human Phenotype Ontology

Members (15):
CHRNG, COL11A1, CSPP1, DLK1, FLNB, HPGD, KIAA0586, LBR, MEG3, PCNT, RNU4ATAC, RTL1, SETBP1, TBCE, TBX15

Set: HP_LONG_CLAVICLE
Long clavicle. Increased length of the clavicles. [https://orcid.org/0000-0002-0736-9199]
Exact source: HP:0000890
